GABRQ (Homo sapiens): relations recorded in curated interaction databases

GABRQ interacts with CLEC2B (BioGRID) [PMID 33961781]; GABRA1 (HPRD) [PMID 10449790]; GABRA2 (HPRD) [PMID 10449790]; GABRB1 (HPRD) [PMID 10449790]; GABRB2 (HPRD) [PMID 10449790]; GABRG1 (HPRD) [PMID 10449790]; GABRG2 (HPRD) [PMID 10449790]; GNMT (IntAct/BioGRID) [PMID 32296183]; HLA-G (BioGRID) [PMID 33961781]; TXNDC12 (IntAct/BioGRID) [PMID 30021884]; VIRMA (BioGRID) [PMID 29507755].